GO term: hypotaurine monooxygenase activity
Species: Rattus norvegicus
Database: Gene Ontology annotations
Description: Catalysis of the reaction: H+ + hypotaurine + NADPH + O2 = H2O + NADP+ + taurine.
Identifier: GO:0047822
Synonyms: hypotaurine dehydrogenase activity
Parent terms: is a oxidoreductase activity, acting on paired donors, with incorporation or reduction of molecular oxygen, NAD(P)H as one donor, and incorporation of one atom of oxygen
Aspect: molecular function
Evidence codes: IEA electronic annotation; ISO sequence orthology; ISS sequence or structural similarity

Genes annotated directly (3):
- Fmo3 (flavin containing dimethylaniline monoxygenase 3): enables, ISS; IEA; ISO
- Fmo1 (flavin containing dimethylaniline monoxygenase 1): enables, ISS; IEA; ISO
- Fmo13 (flavin-containing monooxygenase 13): enables, IEA
